Organism: Mus musculus
Source: MSigDB 2026.2.Mm, GO biological process

Members (235):
4930438A08Rik, 6030468B19Rik, Ager, Ahr, Ap1g1, Aplf, Arg1, Arid5a, Arrb2, Atad5, Azgp1, B2m, Bcl6, Bid, Btk, Btla, C3, C4bp, Cadm1, Calhm6, Ccr2, Cd160, Cd1d1, Cd226, Cd24a,
Cd274, Cd28, Cd40, Cd46, Cd55, Cd55b, Cd7, Cd80, Cd81, Cd96, Ceacam1, Clcf1, Clec12b, Clec2d, Clec4g, Clnk, Cr1l, Cr2, Crk, Crtam, Cyrib, Dennd1b, Dpp4, Dusp22, Exosc3,
Exosc6, Fadd, Fbxo38, Fcer1a, Fcer1g, Fcer2a, Fcgr1, Fcgr2b, Fcgr3, Foxj1, Foxp3, Fut7, Fzd5, Gata3, Gfer, Gimap3, Gimap5, Gm42742, Grb2, H2-D1, H2-K1, H2-M1, H2-M10.1, H2-M11, H2-M2,
H2-M3, H2-M9, H2-Q10, H2-Q6, H2-Q7, H2-T23, H2-T24, H2-T3, H60b, H60c, Havcr2, Hfe, Hmces, Hmgb1, Hpx, Hspa8, Hspd1, Ifnb1, Ifng, Igf2, Ighe, Ighg1, Ighg2b, Ighg2c, Ighg3,
Il12a, Il12b, Il18, Il18r1, Il18rap, Il1b, Il1r1, Il2, Il20rb, Il21, Il23a, Il27ra, Il4, Il4i1, Il6, Il7r, Inpp5d, Klhl22, Klrb1, Klrb1a, Klrb1b, Klrb1c, Klrb1f, Klrc1, Klrc2,
Klrc3, Klrd1, Klre1, Klri1, Klri2, Klrk1, Kmt5b, Kmt5c, Lag3, Lamp1, Lao1, Lep, Lgals9, Lta, Mad2l2, Malt1, Map3k7, Mapk3, Mir181b-1, Mir181b-2, Mlh1, Mr1, Msh2, Muc4, Nckap1l,
Ndfip1, Nectin2, Nectin4, Nlrp3, Nmu, Nmur1, Nod2, Nsd2, P2rx7, Parp3, Paxip1, Pdcd1, Pik3c3, Pik3r6, Pms2, Pnp, Ppp3cb, Prkaa1, Prkcz, Ptpn6, Ptprc, Pvr, Raet1d, Raet1e, Rasgrp1,
Rasgrp4, Rif1, Ripk3, Rsad2, Sash3, Sectm1a, Sectm1b, Serpinb9, Serpinb9b, Serpinb9c, Serpinb9d, Serpinb9e, Serpinb9f, Serpinb9g, Serpinb9h, Sh2d1a, Sh2d1b1, Sh2d1b2, Shld1, Shld2, Shld3, Slamf1, Slamf6, Slc15a4, Slc22a13,
Smad7, Spn, Stat5a, Stat5b, Stat6, Stx7, Supt6, Susd4, Tap1, Tap2, Tbx21, Tfrc, Tgfb1, Tigit, Tnf, Tnfrsf14, Tnfrsf1b, Tnfsf13, Tnfsf4, Traf2, Traf6, Trem2, Trp53bp1, Trpm4, Ufl1,
Ulbp1, Usp5, Vav1, Vsir, Was, Xcl1, Ywhag, Zbtb1, Zp3, Zp3r

Gene list: GOBP_REGULATION_OF_LYMPHOCYTE_MEDIATED_IMMUNITY
regulation of lymphocyte mediated immunity
Exact source: GO:0002706
